Organism: Gallus gallus
Source: Gene Ontology annotations
Aspect: biological process
Evidence codes: IBA biological aspect of ancestor; IEA electronic annotation; ISS sequence or structural similarity

Genes annotated directly (3):
- HSPB1 (heat shock protein family B (small) member 1): involved in, IEA; ISS PMID:15135047
- LEP (leptin): involved in, ISS
- TIRAP (TIR domain containing adaptor protein): involved in, IBA; IEA

Genes annotated directly: involved in, IEA (25):
ADAM10, ADAM17, APP, ARFGEF2, ARHGEF2, ARID5A, C1QTNF4, CLU, CYBA, EPHB2, FADD, IFIH1, IL12B, ISL1, LY96, MIF, PSEN1, PTPRC, SELENOK, SETD4, STAT3, THBS1, TLR3, TLR4, TWIST1

GO term: positive regulation of tumor necrosis factor production
Any process that activates or increases the frequency, rate or extent of tumor necrosis factor production.
Identifier: GO:0032760
Synonyms: positive regulation of TNF production; positive regulation of TNF-alpha production; positive regulation of tumor necrosis factor-alpha production; up regulation of tumor necrosis factor production; up-regulation of tumor necrosis factor production; upregulation of tumor necrosis factor production
Parent terms: is a regulation of tumor necrosis factor production; is a positive regulation of tumor necrosis factor superfamily cytokine production
Regulates: positively regulates tumor necrosis factor production
